Gene set: Vasopressin regulates renal water homeostasis via Aquaporins
Species: Homo sapiens
Database: Harmonizome dataset Reactome Pathways 2014
Link: http://www.reactome.org/PathwayBrowser/#/R-HSA-432040
Set type: pathway

Genes (43):
- ADCY1 (adenylate cyclase 1)
- ADCY2 (adenylate cyclase 2)
- ADCY3 (adenylate cyclase 3)
- ADCY4 (adenylate cyclase 4)
- ADCY5 (adenylate cyclase 5)
- ADCY6 (adenylate cyclase 6)
- ADCY7 (adenylate cyclase 7)
- ADCY8 (adenylate cyclase 8)
- ADCY9 (adenylate cyclase 9)
- AQP1 (aquaporin 1 (Colton blood group))
- AQP2 (aquaporin 2)
- AQP3 (aquaporin 3 (Gill blood group))
- AQP4 (aquaporin 4)
- AVP (arginine vasopressin)
- AVPR2 (arginine vasopressin receptor 2)
- GNAS (GNAS complex locus)
- GNB1 (G protein subunit beta 1)
- GNB2 (G protein subunit beta 2)
- GNB3 (G protein subunit beta 3)
- GNB4 (G protein subunit beta 4)
- GNB5 (G protein subunit beta 5)
- GNG10 (G protein subunit gamma 10)
- GNG11 (G protein subunit gamma 11)
- GNG12 (G protein subunit gamma 12)
- GNG13 (G protein subunit gamma 13)
- GNG2 (G protein subunit gamma 2)
- GNG3 (G protein subunit gamma 3)
- GNG4 (G protein subunit gamma 4)
- GNG5 (G protein subunit gamma 5)
- GNG7 (G protein subunit gamma 7)
- GNG8 (G protein subunit gamma 8)
- GNGT1 (G protein subunit gamma transducin 1)
- GNGT2 (G protein subunit gamma transducin 2)
- MYO5B (myosin VB)
- PRKACA (protein kinase cAMP-activated catalytic subunit alpha)
- PRKACB (protein kinase cAMP-activated catalytic subunit beta)
- PRKACG (protein kinase cAMP-activated catalytic subunit gamma)
- PRKAR1A (protein kinase cAMP-dependent type I regulatory subunit alpha)
- PRKAR1B (protein kinase cAMP-dependent type I regulatory subunit beta)
- PRKAR2A (protein kinase cAMP-dependent type II regulatory subunit alpha)
- PRKAR2B (protein kinase cAMP-dependent type II regulatory subunit beta)
- RAB11A (RAB11A, member RAS oncogene family)
- RAB11FIP2 (RAB11 family interacting protein 2)
